Organism: Homo sapiens
Source: DisGeNET, all sources
Class: Finding

Score 0.1 to 0.3 (18):
CASR, CDKN1A, CDKN1B, CDKN2B, CDKN2C, CYP27B1, GNAS, MEN1, PDE4D, PHEX, PRKAR1A, VDR, STX16, GCM2, SOST, CDC73, CYP2R1, GNAS-AS1

Disease: Elevated circulating parathyroid hormone level
UMLS: C0857973
